Compound: carubicin
Species: Homo sapiens
Database: Probes & Drugs

Targets (12):
- APEX1 (apurinic/apyrimidinic endodeoxyribonuclease 1): biochemical pActivity 5.1
- BLM (BLM RecQ like helicase): biochemical pActivity 4.55
- FBXO3 (F-box protein 3): biochemical pActivity 4.9
- FFP: biochemical pActivity 5.15
- HTT (huntingtin): biochemical pActivity 6.2
- KMT2A (lysine methyltransferase 2A): biochemical pActivity 5.4
- MAPT (microtubule associated protein tau): biochemical pActivity 4.7
- MEN1 (menin 1): biochemical pActivity 5.4
- NR1I2 (nuclear receptor subfamily 1 group I member 2): cellular pActivity 5.55
- RECQL (RecQ like helicase): biochemical pActivity 4.28
- RORC (RAR related orphan receptor C): biochemical pActivity 5.3
- THRB (thyroid hormone receptor beta): biochemical pActivity 4.5
